Organism: Homo sapiens
Source: Enrichr library Rummagene signatures
Set type: gene sets mined from supplementary tables of open-access papers
Resource: https://rummagene.com/

Labelled up (147):
- ACTG2 (actin gamma 2, smooth muscle)
- ALDH1A3 (aldehyde dehydrogenase 1 family member A3)
- ALDH3A1 (aldehyde dehydrogenase 3 family member A1)
- AMPD1 (adenosine monophosphate deaminase 1)
- ANTXR1 (ANTXR cell adhesion molecule 1)
- APOLD1 (apolipoprotein L domain containing 1)
- ARHGAP15 (Rho GTPase activating protein 15)
- ATF3 (activating transcription factor 3)
- ATP12A (ATPase H+/K+ transporting non-gastric alpha2 subunit)
- BAAT (bile acid-CoA:amino acid N-acyltransferase)
- BTC (betacellulin)
- CAPN5 (calpain 5)
- CCL18 (C-C motif chemokine ligand 18)
- CCL19 (C-C motif chemokine ligand 19)
- CCL22 (C-C motif chemokine ligand 22)
- CCL3 (C-C motif chemokine ligand 3)
- CCL3L1 (C-C motif chemokine ligand 3 like 1)
- CCL3L3 (C-C motif chemokine ligand 3 like 3)
- CD207 (CD207 molecule)
- CD4 (CD4 molecule)
- CD72 (CD72 molecule)
- CDH2 (cadherin 2)
- CDH3 (cadherin 3)
- CDKN1A (cyclin dependent kinase inhibitor 1A)
- CFB (complement factor B)
- CLDN1 (claudin 1)
- CLEC11A (C-type lectin domain containing 11A)
- CNN1 (calponin 1)
- COL10A1 (collagen type X alpha 1 chain)
- COL15A1 (collagen type XV alpha 1 chain)
- COL16A1 (collagen type XVI alpha 1 chain)
- COL17A1 (collagen type XVII alpha 1 chain)
- COL1A1 (collagen type I alpha 1 chain)
- COL1A2 (collagen type I alpha 2 chain)
- COL3A1 (collagen type III alpha 1 chain)
- COL7A1 (collagen type VII alpha 1 chain)
- COL9A2 (collagen type IX alpha 2 chain)
- COMP (cartilage oligomeric matrix protein)
- CRABP2 (cellular retinoic acid binding protein 2)
- CRIP1 (cysteine rich protein 1)
- CST5 (cystatin D)
- CTLA4 (cytotoxic T-lymphocyte associated protein 4)
- CTSK (cathepsin K)
- CXCL12 (C-X-C motif chemokine ligand 12)
- CXCL13 (C-X-C motif chemokine ligand 13)
- CXCL14 (C-X-C motif chemokine ligand 14)
- DEPP1 (DEPP autophagy regulator 1)
- DES (desmin)
- DIO2 (iodothyronine deiodinase 2)
- DLX5 (distal-less homeobox 5)
- DPYS (dihydropyrimidinase)
- DUSP2 (dual specificity phosphatase 2)
- DUSP5 (dual specificity phosphatase 5)
- EFNB3 (ephrin B3)
- ENTPD1 (ectonucleoside triphosphate diphosphohydrolase 1)
- EYA2 (EYA transcriptional coactivator and phosphatase 2)
- FAIM2 (Fas apoptotic inhibitory molecule 2)
- FBLN2 (fibulin 2)
- FHL2 (four and a half LIM domains 2)
- FILIP1L (filamin A interacting protein 1 like)
- FMO1 (flavin containing dimethylaniline monoxygenase 1)
- GAMT (guanidinoacetate N-methyltransferase)
- GCNT3 (glucosaminyl (N-acetyl) transferase 3, mucin type)
- GEM (GTP binding protein overexpressed in skeletal muscle)
- GLT8D2 (glycosyltransferase 8 domain containing 2)
- GSTA1 (glutathione S-transferase alpha 1)
- GSTA2 (glutathione S-transferase alpha 2)
- GSTA3 (glutathione S-transferase alpha 3)
- GSTA5 (glutathione S-transferase alpha 5)
- HAS2 (hyaluronan synthase 2)
- HDC (histidine decarboxylase)
- HEPH (hephaestin)
- HRC (histidine rich calcium binding protein)
- HSPB3 (heat shock protein family B (small) member 3)
- IFI44L (interferon induced protein 44 like)
- IGFBP2 (insulin like growth factor binding protein 2)
- IL13RA2 (interleukin 13 receptor subunit alpha 2)
- IL1RN (interleukin 1 receptor antagonist)
- ITM2C (integral membrane protein 2C)
- KCNMA1 (potassium calcium-activated channel subfamily M alpha 1)
- KRT17 (keratin 17)
- KRT5 (keratin 5)
- LRRC17 (leucine rich repeat containing 17)
- MDK (midkine)
- MMP11 (matrix metallopeptidase 11)
- MMP19 (matrix metallopeptidase 19)
- MMP7 (matrix metallopeptidase 7)
- MOXD1 (monooxygenase DBH like 1)
- MT1X (metallothionein 1X)
- MT2A (metallothionein 2A)
- MX1 (MX dynamin like GTPase 1)
- MX2 (MX dynamin like GTPase 2)
- MYH11 (myosin heavy chain 11)
- MYOM1 (myomesin 1)
- NLGN4X (neuroligin 4 X-linked)
- NLGN4Y (neuroligin 4 Y-linked)
- NLRP3 (NLR family pyrin domain containing 3)
- NRIP3 (nuclear receptor interacting protein 3)
- NRXN2 (neurexin 2)
- OLFML2B (olfactomedin like 2B)
- PCDH7 (protocadherin 7)
- PCSK1N (proprotein convertase subtilisin/kexin type 1 inhibitor)
- PDE7B (phosphodiesterase 7B)
- PDLIM3 (PDZ and LIM domain 3)
- PHLDA1 (pleckstrin homology like domain family A member 1)
- PIM2 (Pim-2 proto-oncogene, serine/threonine kinase)
- PLA2G7 (phospholipase A2 group VII)
- PLCH2 (phospholipase C eta 2)
- PLN (phospholamban)
- POU2AF1 (POU class 2 homeobox associating factor 1)
- PRSS12 (serine protease 12)
- PSD3 (pleckstrin and Sec7 domain containing 3)
- PTGDS (prostaglandin D2 synthase)
- RASL11B (RAS like family 11 member B)
- RGS1 (regulator of G protein signaling 1)
- RGS5 (regulator of G protein signaling 5)
- RHBDL1 (rhomboid like 1)
- SCAMP5 (secretory carrier membrane protein 5)
- SCG5 (secretogranin V)
- SCN2B (sodium voltage-gated channel beta subunit 2)
- SDK2 (sidekick cell adhesion molecule 2)
- SDS (serine dehydratase)
- SERPINB5 (serpin family B member 5)
- SLC2A5 (solute carrier family 2 member 5)
- SLN (sarcolipin)
- SNCAIP (synuclein alpha interacting protein)
- SPP1 (secreted phosphoprotein 1)
- SSPN (sarcospan)
- STAB2 (stabilin 2)
- SULF1 (sulfatase 1)
- SYTL2 (synaptotagmin like 2)
- TENT5C (terminal nucleotidyltransferase 5C)
- TF (transferrin)
- TGFB3 (transforming growth factor beta 3)
- THBS4 (thrombospondin 4)
- THY1 (Thy-1 cell surface antigen)
- TNFAIP3 (TNF alpha induced protein 3)
- TNFRSF21 (TNF receptor superfamily member 21)
- TRO (trophinin)
- TUBB2B (tubulin beta 2B class IIb)
- TUBB3 (tubulin beta 3 class III)
- TYMS (thymidylate synthetase)
- UGCG (UDP-glucose ceramide glucosyltransferase)
- VCAM1 (vascular cell adhesion molecule 1)
- VTCN1 (V-set domain containing T cell activation inhibitor 1)
- WEE1 (WEE1 G2 checkpoint kinase)
- ZFP36 (ZFP36 zinc finger CCCH-type)

Gene set: PMC7659024-Supplemental Table 2.xlsx-Sheet1-GSE48149 Up
Study: PMC7659024, GSE48149
